Multiple mitochondrial dysfunctions syndrome type 5
Homo sapiens, Orphanet rare diseases and associated genes

A rare mitochondrial disease characterized by early infantile onset of progressive neurological deterioration with seizures, spasticity, and lack of psychomotor development. Brain imaging shows severe leukodystrophy and abnormalities of neuronal migration. Lactic acidosis is common. The disease is usually fatal in early childhood.

Identifier: ORPHA:569274
Parent terms: is a Multiple mitochondrial dysfunctions syndrome; is a Genetic neurodegenerative disease; is a Rare neurodegenerative disease

Associated genes (1):
- ISCA1 (iron-sulfur cluster assembly 1): disease-causing germline mutation(s), PMID:28356563
